neurotransmitter:sodium symporter activity
Bos taurus, Gene Ontology annotations

Enables the transfer of a solute or solutes from one side of a membrane to the other according to the reaction: neurotransmitter(out) + Na+(out) = neurotransmitter(in) + Na+(in).

Identifier: GO:0005328
Synonyms: sodium/neurotransmitter symporter activity
Parent terms: is a neurotransmitter transmembrane transporter activity; is a solute:sodium symporter activity
Aspect: molecular function
Evidence codes: IEA electronic annotation

Genes annotated directly (1):
- SLC6A2 (solute carrier family 6 member 2): enables, IEA
